Organism: Homo sapiens
Source: Enrichr library Enrichr Libraries Most Popular Genes
Set type: genes that appear most often in gene set libraries or data types
Resource: http://amp.pharm.mssm.edu/Enrichr

Genes (107):
ACTBL2 ADGRG5 APLNR ATP2B2 BSG C3AR1 CCT2 CCT3 CCT7 CD70 CD79B CDC16 CDH5 CLEC2D CNBP DDX31 DEFA1 DGCR8 DKKL1 DTNBP1 ELAVL2 ENTREP3 FGB FGF8 GPATCH4
GPR156 GPR21 H1-1 H1-4 H1-6 H2AX HDAC1 HSPA8 HTR2C HTR3A IL13RA2 IPPK KBTBD7 LGALS8 LPAR1 LYPD3 MACROH2A2 MANSC1 MECP2 MED21 MPPE1 MRPL12 MRPL4 MRPS30 NCAPH2
NKAPD1 NOP53 NPM1 PACC1 PDGFB PIP4K2A PNN PPAN PRR11 PSMC3 PTPRK PUM3 RBM34 RBM4 RPL14 RPL18 RPL18A RPL26L1 RPL28 RPL30 RPL37A RPS14 RPS8 RRP8 RRS1
SART3 SIGLECL1 SLC39A12 SLC39A4 SNRNP27 SNRNP70 SNRPE SNRPF SNRPG SNRPN SPPL2B ST8SIA4 TAFA3 TAFAZZIN TCTN2 TRA2A TUBA4A TUBB3 UBB UPK1A VIPR2 VTI1B WDR46 YIPF3 ZBTB48
ZC3H18 ZC3H3 ZC3HAV1 ZNF2 ZNF324B ZNF512 ZNRF4

Set: BioPlex 2017
